Organism: Danio rerio
Source: Alliance of Genome Resources disease annotations
Evidence codes: IEA electronic annotation

Associated genes (5):
- abca1a (ATP binding cassette subfamily A member 1a): implicated via orthology, IEA based on ABCA1 (Hsa)
- apoa1b (apolipoprotein A1b): implicated via orthology, IEA based on APOA1 (Hsa)
- apoa1a (apolipoprotein A1a): implicated via orthology, IEA based on APOA1 (Hsa)
- abca1b (ATP binding cassette subfamily A member 1b): implicated via orthology, IEA based on ABCA1 (Hsa)
- il1b (interleukin 1, beta): marker via orthology, IEA based on IL1B (Hsa)

Further genes annotated to more specific terms (13):
- angptl3 (angiopoietin like 3)
- apoba (apolipoprotein Ba)
- apobb.1 (apolipoprotein Bb, tandem duplicate 1)
- apobb.2 (apolipoprotein Bb, tandem duplicate 2)
- apoc2 (apolipoprotein C2)
- lcat (lecithin-cholesterol acyltransferase)
- mttp (microsomal triglyceride transfer protein)
- pcsk9 (proprotein convertase subtilisin/kexin type 9)
- pitpnaa (phosphatidylinositol transfer protein, alpha a)
- pitpnab (phosphatidylinositol transfer protein, alpha b)
- sar1aa (secretion associated, Ras related GTPase 1Aa)
- sar1ab (secretion associated, Ras related GTPase 1Ab)
- sar1b (secretion associated, Ras related GTPase 1B)

Disease: hypolipoproteinemia
A lipid metabolism disorder that is characterized by unusually low levels of fats in the blood.
Identifier: DOID:1387
Synonyms: hypolipoproteinaemia; hypolipoproteinemias; hypoprebetalipoproteinemia
Parent terms: is a lipid metabolism disorder; is a Dyslipidemias
Child terms with annotated genes: abetalipoproteinemia (1); hypobetalipoproteinemia (12); Norum disease (1); Hypoalphalipoproteinemias (5)
